Overgrowth
Homo sapiens, Harmonizome dataset DisGeNET Gene-Phenotype Associations

Excessive postnatal growth which may comprise increased weight, increased length, and/or increased head circumference. (Human Phenotype Ontology, HP_0001548)

Link: https://www.disgenet.org/browser/0/1/0/C1849265
Set type: phenotype
Association: gene-phenotype associations curated from genetic association studies
Measurement: genetic association by data aggregation from genome-wide association and other genetic association studies

Genes (97):
- NHS (NHS actin remodeling regulator)
- SDHA (succinate dehydrogenase complex flavoprotein subunit A)
- UBE2A (ubiquitin conjugating enzyme E2 A)
- DEAF1 (DEAF1 transcription factor)
- BCL11B (BCL11 transcription factor B)
- NFIX (nuclear factor I X)
- FLG (filaggrin)
- FAM20A (FAM20A golgi associated secretory pathway pseudokinase)
- RAI1 (retinoic acid induced 1)
- NF1 (neurofibromin 1)
- RNF135 (ring finger protein 135)
- STXBP1 (syntaxin binding protein 1)
- NLGN3 (neuroligin 3)
- MYBPC3 (myosin binding protein C3)
- KDM5C (lysine demethylase 5C)
- ALDH5A1 (aldehyde dehydrogenase 5 family member A1)
- SETD2 (SET domain containing 2, histone lysine methyltransferase)
- SCN1A (sodium voltage-gated channel alpha subunit 1)
- SLC2A1 (solute carrier family 2 member 1)
- AHCY (adenosylhomocysteinase)
- FGFR2 (fibroblast growth factor receptor 2)
- ATP1A2 (ATPase Na+/K+ transporting subunit alpha 2)
- MYO7A (myosin VIIA)
- ABCC9 (ATP binding cassette subfamily C member 9)
- SCN9A (sodium voltage-gated channel alpha subunit 9)
- SOST (sclerostin)
- PMS2 (PMS1 homolog 2, mismatch repair system component)
- FBN1 (fibrillin 1)
- ASXL2 (ASXL transcriptional regulator 2)
- TRIO (trio Rho guanine nucleotide exchange factor)
- ALS2 (alsin Rho guanine nucleotide exchange factor ALS2)
- HNRNPU (heterogeneous nuclear ribonucleoprotein U)
- EED (embryonic ectoderm development)
- PHOX2B (paired like homeobox 2B)
- ESR1 (estrogen receptor 1)
- SUZ12 (SUZ12 polycomb repressive complex 2 subunit)
- BBS10 (Bardet-Biedl syndrome 10)
- MEFV (MEFV innate immunity regulator, pyrin)
- CUL4B (cullin 4B)
- MED13L (mediator complex subunit 13L)
- H3-3A (H3.3 histone A)
- FIBP (FGF1 intracellular binding protein)
- BRCA2 (BRCA2 DNA repair associated)
- BRPF1 (bromodomain and PHD finger containing 1)
- GNAS (GNAS complex locus)
- AVPR2 (arginine vasopressin receptor 2)
- PAH (phenylalanine hydroxylase)
- MAP3K1 (mitogen-activated protein kinase kinase kinase 1)
- ZBTB20 (zinc finger and BTB domain containing 20)
- KMT2A (lysine methyltransferase 2A)
- DNAH5 (dynein axonemal heavy chain 5)
- BDNF (brain derived neurotrophic factor)
- CDKN1C (cyclin dependent kinase inhibitor 1C)
- GNAQ (G protein subunit alpha q)
- KRAS (KRas proto-oncogene, GTPase)
- USH2A (usherin)
- FBLN5 (fibulin 5)
- DICER1 (dicer 1, ribonuclease III)
- IGF2 (insulin like growth factor 2)
- KCNH1 (potassium voltage-gated channel subfamily H member 1)
- NEXMIF (neurite extension and migration factor)
- TMCO1 (transmembrane and coiled-coil domains 1)
- PTEN (phosphatase and tensin homolog)
- PTCH1 (patched 1)
- HEXA (hexosaminidase subunit alpha)
- TUBB3 (tubulin beta 3 class III)
- ALDH7A1 (aldehyde dehydrogenase 7 family member A1)
- GABRA1 (gamma-aminobutyric acid type A receptor subunit alpha1)
- GPC3 (glypican 3)
- DDX3X (DEAD-box helicase 3 X-linked)
- KCNH2 (potassium voltage-gated channel subfamily H member 2)
- CCND2 (cyclin D2)
- PIGA (phosphatidylinositol glycan anchor biosynthesis class A)
- DNMT3A (DNA methyltransferase 3 alpha)
- MECP2 (methyl-CpG binding protein 2)
- PDGFRB (platelet derived growth factor receptor beta)
- PAFAH1B1 (platelet activating factor acetylhydrolase 1b regulatory subunit 1)
- NRAS (NRAS proto-oncogene, GTPase)
- NSD1 (nuclear receptor binding SET domain protein 1)
- HSPG2 (heparan sulfate proteoglycan 2)
- KMT2D (lysine methyltransferase 2D)
- AGK (acylglycerol kinase)
- EZH2 (enhancer of zeste 2 polycomb repressive complex 2 subunit)
- HRAS (HRas proto-oncogene, GTPase)
- CHD2 (chromodomain helicase DNA binding protein 2)
- GATAD2B (GATA zinc finger domain containing 2B)
- MKKS (MKKS centrosomal shuttling protein)
- CTNNB1 (catenin beta 1)
- KCNQ2 (potassium voltage-gated channel subfamily Q member 2)
- WDR45 (WD repeat domain 45)
- PKDCC (protein kinase domain containing, cytoplasmic)
- CHD8 (chromodomain helicase DNA binding protein 8)
- SHANK2 (SH3 and multiple ankyrin repeat domains 2)
- KCNQ1 (potassium voltage-gated channel subfamily Q member 1)
- PIK3CA (phosphatidylinositol-4,5-bisphosphate 3-kinase catalytic subunit alpha)
- BBS2 (Bardet-Biedl syndrome 2)
- GCK (glucokinase)
